Set: Glycogen
Species: Homo sapiens
Database: Harmonizome dataset HMDB Metabolites of Enzymes
Description: A polydisperse, highly branched glucan composed of chains of D-glucopyranose residues in alpha(1->4) glycosidic linkage, joined together by alpha(1->6) glycosidic linkages. A small number of alpha(1->3) glycosidic linkages and some cumulative alpha(1->6) links also may occur. The branches in glycogen typically contain 8 to 12 glucose residues. (Chemical Entities of Biological Interest Ontology, CHEBI_28087)
Link: http://www.hmdb.ca/metabolites/HMDB00757
Set type: metabolite
Association: protein-metabolite associations by manual literature curation
Measurement: association by literature curation

Genes (11):
AGL, AMY1A, EPM2A, GYG2, MGAM, PPP1CA, PPP1CB, PPP1CC, PPP1R3B, PPP1R3C, PYGB
